Pazopanib
Homo sapiens, KEA3, KinomeScan library

Content: kinases bound by a drug in KINOMEscan assays

Kinases bound (4):
KIT, PGFRA, CSF1R, PGFRB
